Organism: Mus musculus
Source: Mouse Genome Informatics, Mammalian Phenotype annotations of single-gene genotypes

Genes whose perturbation gives this phenotype (69):
- Loxl3 (lysyl oxidase-like 3): Loxl3<tm1.1Jgao>/Loxl3<tm1.1Jgao> PMID:26307084
- Mmp2 (matrix metallopeptidase 2): Mmp2<tm1Ito>/Mmp2<tm1Ito> PMID:17400654
- Sox9 (SRY (sex determining region Y)-box 9): Sox9<tm1Crm>/Sox9<+> PMID:11371614
- Prickle1 (prickle planar cell polarity protein 1): Prickle1<tm1.2Asw>/Prickle1<tm1.2Asw> PMID:25190059
- Zeb1 (zinc finger E-box binding homeobox 1): Zeb1<tm2Yhi>/Zeb1<tm2Yhi> PMID:9389660
- Alx1 (ALX homeobox 1): Alx1<tm1Crm>/Alx1<tm1Crm> PMID:8673125
- Kat6b (K(lysine) acetyltransferase 6B): Kat6b<Gt(pKC199)1Pgr>/Kat6b<Gt(pKC199)1Pgr> PMID:21804188
- Baz1b (bromodomain adjacent to zinc finger domain, 1B): Baz1b<MommeD10>/Baz1b<MommeD10> PMID:19099580
- Tfap2a (transcription factor AP-2, alpha): Tfap2a<tm1Jae>/Tfap2a<+> PMID:11967920
- Tcof1 (treacle ribosome biogenesis factor 1): Tcof1<tm1Mjd>/Tcof1<+> PMID:10888597
- Ryk (receptor-like tyrosine kinase): Ryk<tm1Stac>/Ryk<tm1Stac> PMID:10932185
- Cask (calcium/calmodulin dependent serine protein kinase): Cask<Tg(Bnlf1)1Wln>/Cask<Tg(Bnlf1)1Wln> PMID:8494785; Cask<Tg(Bnlf1)1Wln>/Y PMID:8494785
- Ihh (Indian hedgehog): Ihh<tm1Amc>/Ihh<tm1Amc> PMID:10465785
- Pappa2 (pappalysin 2): Pappa2<tm1.1Jkcs>/Pappa2<tm1.1Jkcs> PMID:23457539
- Chrd (chordin): Chrd<tm1Emdr>/Chrd<tm1Emdr> PMID:19247433
- am (amputated): am/am PMID:744952
- Wdr19 (WD repeat domain 19): Wdr19<twto>/Wdr19<twto> PMID:22228095
- Fgfr1 (fibroblast growth factor receptor 1): Fgfr1<Hspy>/Fgfr1<+> PMID:15630379
- Msx1 (msh homeobox 1): Msx1<tm1Rilm>/Msx1<tm1Rilm> PMID:7914451
- Tgfb2 (transforming growth factor, beta 2): Tgfb2<tm1Doe>/Tgfb2<tm1Doe> PMID:9217007
- Chst11 (carbohydrate sulfotransferase 11): Chst11<Gt(PT-1)1Wran>/Chst11<Gt(PT-1)1Wran> PMID:16079159
- Tbx15 (T-box 15): Tbx15<de-H>/Tbx15<de-H> PMID:15728667
- Dlx5 (distal-less homeobox 5): Dlx5<tm1Levi>/Dlx5<tm1Levi> PMID:10433909
- Hand2 (heart and neural crest derivatives expressed 2): Hand2<tm1Majh>/Hand2<tm1Majh> PMID:18501887
- Six1 (sine oculis-related homeobox 1): Six1<tm1Mair>/Six1<tm1Mair> PMID:12834866
- Mmp14 (matrix metallopeptidase 14 (membrane-inserted)): Mmp14<tm1Ktry>/Mmp14<tm1Ktry> PMID:10737763; Mmp14<sabe>/Mmp14<sabe>
- Col2a1 (collagen, type II, alpha 1): Col2a1<Dmm>/Col2a1<Dmm> PMID:7276808; Col2a1<tm1Prc>/Col2a1<tm1Prc> PMID:11680679; Col2a1<tm1.1Ksec>/Col2a1<tm1.1Ksec> PMID:20730911; 1 more
- Tbx1 (T-box 1): Tbx1<tm1Pa>/Tbx1<tm1Pa> PMID:11242110
- Hoxa3 (homeobox A3): Hoxa3<tm1Mrc>/Hoxa3<tm1Mrc> PMID:1673020
- Limk2 (LIM domain kinase 2): Limk2<whe>/Limk2<whe>
- Chuk (conserved helix-loop-helix ubiquitous kinase): Chuk<tm1Mka>/Chuk<tm1Mka> PMID:10195896
- Pitx1 (paired-like homeodomain transcription factor 1): Pitx1<tm1Rsd>/Pitx1<tm1Rsd> PMID:10049363
- sbse: sbse/sbse
- Sostdc1 (sclerostin domain containing 1): Sostdc1<shk>/Sostdc1<shk>
- Rspo2 (R-spondin 2): Rspo2<tm1Nuv>/Rspo2<tm1Nuv> PMID:21237142
- Satb2 (special AT-rich sequence binding protein 2): Satb2<tm1Rug>/Satb2<tm1Rug> PMID:16751105
- Hspg2 (perlecan (heparan sulfate proteoglycan 2)): Hspg2<tm1Nid>/Hspg2<tm1Nid> PMID:10545953; Hspg2<tm1Ref>/Hspg2<tm1Ref> PMID:10579729
- Foxc1 (forkhead box C1): Foxc1<ch>/Foxc1<ch>
- Pthlh (parathyroid hormone-like peptide): Pthlh<tm1Hmk>/Pthlh<tm1Hmk> PMID:9391087; Pthlh<tm1Hmk>/Pthlh<tm1Hmk> PMID:8314082; Pthlh<tm1Fbe>/Pthlh<tm1Fbe> PMID:11760831
- Gsc (goosecoid homeobox): Gsc<tm1Bhr>/Gsc<tm1Bhr> PMID:7555726
- Vegfa (vascular endothelial growth factor A): Vegfa<tm1Pec>/Vegfa<tm1Pec> PMID:12539040
- Pds5b (PDS5 cohesin associated factor B): Pds5b<tm1Jmi>/Pds5b<tm1Jmi> PMID:17652350
- Ski (ski proto-oncogene): Ski<tm1Cco>/Ski<tm1Cco> PMID:9284043
- Pth1r (parathyroid hormone 1 receptor): Pth1r<tm1Hmk>/Pth1r<tm1Hmk> PMID:8662561
- Ltbp1 (latent transforming growth factor beta binding protein 1): Ltbp1<tm1Rawe>/Ltbp1<tm1Rawe> PMID:17950478
- Ifitm5 (interferon induced transmembrane protein 5): Ifitm5<em1Pmof>/Ifitm5<+> PMID:29174564
- Hnrnph2 (heterogeneous nuclear ribonucleoprotein H2): Hnrnph2<em1Jpat>/Y PMID:37463454
- Egfr (epidermal growth factor receptor): Egfr<tm1Rdk>/Egfr<tm1Rdk> PMID:10319864
- Phex (phosphate regulating endopeptidase homolog, X-linked): Phex<Hyp>/Y PMID:1962291; Phex<Hyp>/Phex<Hyp> PMID:1962291
- Trps1 (transcriptional repressor GATA binding 1): Trps1<tm1Ymur>/Trps1<tm1Ymur> PMID:17997399; Trps1<tm1.1Shiv>/Trps1<tm1.1Shiv> PMID:31130868
- Fgf9 (fibroblast growth factor 9): Fgf9<tm1.2Zqch>/Fgf9<tm1.2Zqch> PMID:33959039
- Tmem107 (transmembrane protein 107): Tmem107<tm1Lex>/Tmem107<tm1Lex> PMID:28954202
- Ccn2 (cellular communication network factor 2): Ccn2<tm1Kml>/Ccn2<tm1Kml> PMID:12736220
- Pole4 (polymerase (DNA-directed), epsilon 4 (p12 subunit)): Pole4<tm1(KOMP)Vlcg>/Pole4<tm1(KOMP)Vlcg> PMID:29754823
- Wnt5a (WNT family member 5A): Wnt5a<tm1Amc>/Wnt5a<tm1Amc> PMID:10021340
- Ptcra (pre T cell antigen receptor alpha): pta/pta PMID:15548583
- Col11a1 (collagen, type XI, alpha 1): Col11a1<cho>/Col11a1<cho> PMID:4100752
- Pdpk1 (3-phosphoinositide dependent protein kinase 1): Pdpk1<tm1Bcol>/Pdpk1<tm1Bcol> PMID:16219676
- Hc (hemolytic complement): He/He<+>
- pn (pugnose): pn/pn
- Cacna1s (calcium channel, voltage-dependent, L type, alpha 1S subunit): Cacna1s<mdg>/Cacna1s<mdg> PMID:14300095
- Sh3pxd2b (SH3 and PX domains 2B): Sh3pxd2b<Gt(GST_1527_E5)Lex>/Sh3pxd2b<Gt(GST_1527_E5)Lex> PMID:20137777
- Brd4 (bromodomain containing 4): Brd4<Gt(pGT1.8TM)ST132Nimr>/Brd4<+> PMID:11997514
- Ednra (endothelin receptor type A): Ednra<m1Mhda>/Ednra<+> PMID:27671791; Ednra<m1Mhda>/Ednra<m1Mhda> PMID:27671791
- Rfng (RFNG O-fucosylpeptide 3-beta-N-acetylglucosaminyltransferase): Rfng<tm2Tfv>/Rfng<tm2Tfv> PMID:10391239
- Xylt1 (xylosyltransferase 1): Xylt1<npo>/Xylt1<npo> PMID:24161523
- Ror2 (receptor tyrosine kinase-like orphan receptor 2): Ror2<tm1Ymi>/Ror2<tm1Ymi> PMID:14745966; Ror2<tm1Anec>/Ror2<tm1Anec> PMID:18353862
- Bmp5 (bone morphogenetic protein 5): Bmp5<cfe-se7J>/Bmp5<cfe-se7J> PMID:26234751
- Gy (gyro deletion region): Gy/Y PMID:1962291

Phenotype: short mandible
reduced length of the lower bony framework of the mouth where the inferior teeth are held
Identifier: MP:0000088
Synonyms: reduced mandible length; truncated mandible
Parent terms: is a small mandible; is a short facial bone
